microRNA: cfa-miR-1301
Species: Canis lupus familiaris
Database: miRDB v6.0
Method: targets predicted by MirTarget, scored from 50 to 100; a score above 80 is most likely real

Predicted targets, score 80 to 90 (31):
ABCF2 APH1A ARPIN CAVIN1 CCDC146 CNOT9 CNTN5 CTSE DCN DYDC2 ELMOD1 EYA3 EZH2 FANCM KCNH7 KLF12 LOC484590 LUC7L MAPDA MTF2 NRP1 NUDCD1 PALM2AKAP2 PELO PHACTR3
PRRT4 REST RIN2 SFI1 SPATA17 TP63

Predicted targets, score 90 to 100 (14):
CRH RPS3A UBR5 RHEB NR2C2 ZBTB18 ANK2 IL17RD CHN2 SRXN1 TFCP2L6 ZMYND11 RNF38 MARCKSL1

Transcript models since retired from RefSeq, score 80 or more (106):
- XM_014110135
- XM_005626412
- XM_014120290
- XM_005626815
- XM_005627034
- XM_014106336
- XM_014117216
- XM_005629197
- XM_005639830
- XM_005629199
- XM_005626413
- XM_005621915
- XM_014120294
- XM_014109904
- XM_014107918
- XM_014115182
- XM_014115603
- XM_014107919
- XM_005626411
- XM_014119075
- XM_014119761
- XM_005621512
- XM_005621511
- XM_014111640
- XM_005636485
- XM_005626810
- XM_005636487
- XM_014119073
- XM_014106396
- XM_014106389
- XM_014106405
- XM_014117215
- XM_005626417
- XM_014118027
- XM_014106401
- XM_005621766
- XM_014120289
- XM_014119612
- XM_005639718
- XM_846459
- XM_003432483
- XM_014113452
- XM_547497
- XM_014106394
- XM_005634726
- XM_014113453
- XM_014120287
- XM_005639911
- XM_005618244
- XM_014119262
- XM_014122724
- XM_005625595
- XM_014121602
- XM_005621914
- XM_005629512
- XM_014109909
- XM_005620305
- XM_005639910
- XM_014115599
- XM_014120288
- XM_005634725
- XM_014117861
- XM_005627035
- XM_014118822
- XM_005626414
- XM_014111369
- XM_014118028
- XM_014111561
- XM_005626811
- XM_014117217
- XM_005639829
- XM_005626812
- XM_014109901
- XM_014106390
- XM_014111840
- XM_014106943
- XM_005627037
- XM_014109382
- XM_005618027
- XM_014110764
- XM_005634723
- XM_014111841
- XM_005618243
- XM_005630990
- XM_005630989
- XM_014106337
- XM_014120292
- XM_014110761
- XM_005636483
- XM_005629198
- XM_014120757
- XM_005627039
- XM_014122729
- XM_549041
- XM_014110762
- XM_014120295
- XM_014120291
- XM_005626415
- XM_014122725
- XM_014109902
- XM_538484
- XM_014115591
- XM_014122726
- XM_005616744
- XM_005618242
- XM_005626816
